GO term: nickel cation binding
Species: Danio rerio
Database: Gene Ontology annotations
Description: Binding to a nickel (Ni) cation.
Identifier: GO:0016151
Synonyms: Ni binding; nickel binding
Parent terms: is a transition metal ion binding
Aspect: molecular function
Evidence codes: IEA electronic annotation; ISS sequence or structural similarity

Genes annotated directly (2):
- cdo1 (cysteine dioxygenase, type I): enables, ISS
- adi1 (acireductone dioxygenase 1): enables, IEA
